Organism: Mus musculus
Source: Gene Ontology annotations
Aspect: cellular component
Evidence codes: IEA electronic annotation; NAS non-traceable author statement

Genes annotated directly (4):
- Ap5b1 (adaptor-related protein complex 5, beta 1 subunit): part of, NAS PMID:22022230
- Ap5s1 (adaptor-related protein 5 complex, sigma 1 subunit): part of, NAS PMID:22022230
- Ap5m1 (adaptor-related protein complex 5, mu 1 subunit): part of, NAS PMID:22022230
- Ap5z1 (adaptor-related protein complex 5, zeta 1 subunit): part of, NAS PMID:22022230; IEA

GO term: AP-5 adaptor complex
An AP-type membrane coat adaptor complex that in humans consists of beta5, zeta, mu5 and sigma5 subunits and is found associated with membranes in the endosomes; it is not clear whether AP-5 forms clathrin coats in vivo.
Identifier: GO:0044599
Synonyms: adaptor protein-5 adaptor complex
Parent terms: is a AP-type membrane coat adaptor complex
